Organism: Rattus norvegicus
Source: Reactome, Enrichment Map gene sets
Note: members projected from human orthologs

Genes (9):
- Gsdme (gasdermin E)
- Bax (BCL2 associated X, apoptosis regulator)
- Bak1 (BCL2-antagonist/killer 1)
- Cycsl2 (cytochrome c, somatic like 2)
- Cycsl3 (cytochrome c, somatic like 3)
- Diablol1 (diablo, IAP-binding mitochondrial protein like 1)
- Cycs (cytochrome c, somatic)
- Septin4 (septin 4)
- Gsdmd (gasdermin D)

Pathway: Release of apoptotic factors from the mitochondria
Identifier: 10184319
